Organism: Homo sapiens
Source: ChEA3 tissue library, liver
Content: genes co-expressed with the factor in samples of this tissue

Co-expressed genes (300):
RP11-420K14.1, COL4A5, HSP90B1, MAGED4B, HSPA5, TBC1D3K, PRSS46P, PDIA6, COL4A6, PDIA4, NAP1L4P1, ANAPC4, PDIA3, NRDC, SLC1A3, MANF, CRELD1, DNAJB11, CXCL17, FLRT3, PLEKHH1, DUSP13B, HNRNPA1P27, MOSPD1, RFX6,
OOSP2, SPINK1, SMARCA1, MS4A18, ZNF558, OFD1, AFP, TSPYL2, MIA-RAB4B, TMEM50B, MIS12, EDA2R, ZNF614, ZNF204P, PGF, DRAXINP1, MAGED1, S100A13, SLC25A36, SPAM1, CAPRIN2, LGI4, ZNF761, RCBTB1, ZNF165,
HYOU1, GPC3, DPRX, GAS2L1P2, CNKSR1, GGT3P, SPINT1, FAM9A, VN1R51P, AC226119.4, HS6ST2, GGTLC5P, ZSCAN12P1, SLC9A6, CNOT11, CACNA1F, CRELD2, HNRNPA1P64, CLDN18, AK4, ZNF223, TRNP1, ENTREP2, ZMYM3, UBE2Q2,
OTX2, RTP1, RP11-642E20.3, MYRFL, RPRM, ZNF211, NEDD4L, RP11-417L14.1, OR8Q1P, EBF4, TMEM164, RAB15, IGF2BP2, PKDCC, LCN9, ZNF432, ZG16, H2AP, DOCK3, GGTLC3, LAMA1, PRPF39, RPN2, ZBTB40, C20orf202,
BCORL1, AP1G2, OVOL2, AC013268.3, HERPUD1, CASK, TMED9, ZRANB3, F11R, MSTO2P, PWWP3B, ELP1, AC078899.3, IL37, BNIP3P19, BRICD5, ALOX15B, CH17-248H7.2, PTPRM, HOOK3, ZNF177, ATP2A2, FYRD1, RADX, MSTO1,
TOP3B, CTD-2503O16.1, CEACAM19, ESRP1, MAP3K15, DDOST, NCAPD2P1, OCLN, ZNF547, KCND1, ZNF160, MERTK, CAPN12, FLRT2, APOOP4, ASXL1, CTD-2331H12.5, ANO9, SUCO, MRPL18, ERP44, WASH6P, PDCL3P4, MANBA, OSBPL2,
TMEM41B, EDA, C1orf116, GOLM1, STK26, PARM1, CALR, MYO3A, KRTDAP, HMGB3P31, PRDX4, CBX3P6, GNB3, IGSF3, MOGS, CD3D, GOLGA8A, IHH, BATF3, RAB17, P2RY6, LHFPL2, SSXP10, CPT1B, ATP9A,
TCP1, NR6A1, NEU1, CENPT, DDIT3, BNIP3P18, MORF4L2, SLC39A7, DSC2, TCEAL9, RGPD6, TMEM31, CAPN14, DNAJC3, ZNF391, VSTM5, JADE3, ZDHHC9, EPCAM, KPNA3, RFPL3, WSB1, TPM3P6, SEC31A, CYMP,
SCMH1, SOS1, SLC7A6, PRKCSH, RPS6KA3, CDRT4, STX3, GSTA8P, NR0B1, SLC9A7, YTHDC1, GOLGA6L4, SYT6, ZNF607, RP3-407E4.2, ZNF222, RP11-560L11.1, STK39, KLB, STT3A, NT5C2, PPP4R3A, SEL1L, ZDHHC7, REEP1,
HEPH, CTD-2528L19.3, MEP1A, XXBAC-BCX105D18.9, ASRGL1, PPEF1, MIER3, PABIR2, TNFRSF10B, RP11-134F2.8, SYTL5, OTUD5, ISX, ACSL4, KDM5C, EGFL8, CLEC18C, USP29, ABCA7, CDC42BPG, ACAP3, ZNF195, ACIN1, SALL4, SOAT2,
FAR1, OCRL, ERP29, ZNF202, PGM3, GGA3, POLI, ZNF613, STT3B, ZIK1, PHF23, ZNF826P, PLXNA3, MAP3K9, B4GALT6, GANAB, CDS1, TCEAL8, SLC35A2, SPART, BEX4, ARID3B, UBQLN4, ZNF419, ARHGAP6,
RP11-599B13.9, MOV10, TBL1X, RBM39, XXBAC-BPG111L9.8, TUBB8B, AL355480.4, FGB, RP5-1187M17.10, AC112497.1, SERPINA7, MUTYH, CTAGE16P, ZNF189, WASH2P, TOP6BL, RFPL3S, LRRC1, UBE2D3P3, FAM219B, TUT4, C5, DEF8, AFDN, RCC2P6

Transcription factor: ZSCAN4 (zinc finger and SCAN domain containing 4)
